LIN54 (Homo sapiens): relations recorded in curated interaction databases

LIN54 interacts with APEX1 (BioGRID) [PMID 28986522]; AR (IntAct/BioGRID) [PMID 33640491]; ARL16 (BioGRID) [PMID 35844135]; ASF1A (BioGRID) [PMID 34079125]; B2M (IntAct) [PMID 17531812]; B9D2 (IntAct/BioGRID) [PMID 26638075]; BANP (IntAct/BioGRID) [PMID 32296183]; CAMK2A (BioGRID) [PMID 33961781]; CAMK2D (IntAct/BioGRID) [PMID 28514442, 33961781]; CBX3 (BioGRID) [PMID 34079125]; CCDC74A (BioGRID) [PMID 33961781]; CIC (BioGRID) [PMID 29844126]; CSTB (IntAct) [PMID 17531812]; DDOST (BioGRID) [PMID 35271311]; DYNLT1 (BioGRID) [PMID 26638075]; E2F4 (IntAct/BioGRID) [PMID 17531812, 17671431]; E2F5 (IntAct) [PMID 17531812]; EIF4H (IntAct) [PMID 17531812]; ELAVL1 (BioGRID) [PMID 19322201]; ELF1 (IntAct/BioGRID) [PMID 35140242]; ELF2 (IntAct/BioGRID) [PMID 35140242]; ELF4 (IntAct/BioGRID) [PMID 35140242]; ELK3 (IntAct/BioGRID) [PMID 35140242]; FEV (IntAct/BioGRID) [PMID 35140242]; FOXJ2 (IntAct/BioGRID) [PMID 25609649].
LIN54 interacts with FOXM1 (IntAct/BioGRID) [PMID 25609649]; GOLGA4 (IntAct) [PMID 17531812]; GSTO2 (BioGRID) [PMID 33961781]; H2BC10 (BioGRID) [PMID 34079125]; H2BC4 (BioGRID) [PMID 34079125]; H2BC6 (BioGRID) [PMID 34079125]; H2BC7 (BioGRID) [PMID 34079125]; H2BC8 (BioGRID) [PMID 34079125]; H3-3A (BioGRID) [PMID 36089195]; H3-3B (BioGRID) [PMID 36089195]; H3C1 (BioGRID) [PMID 36089195]; H3C10 (BioGRID) [PMID 36089195]; H3C11 (BioGRID) [PMID 36089195]; H3C12 (BioGRID) [PMID 36089195]; H3C2 (BioGRID) [PMID 36089195]; H3C3 (BioGRID) [PMID 36089195]; H3C4 (BioGRID) [PMID 36089195]; H3C6 (BioGRID) [PMID 36089195]; H3C7 (BioGRID) [PMID 36089195]; H3C8 (BioGRID) [PMID 36089195]; H4C1 (IntAct/BioGRID) [PMID 17531812, 30804502]; H4C11 (IntAct/BioGRID) [PMID 17531812, 30804502]; H4C12 (IntAct/BioGRID) [PMID 17531812, 30804502]; H4C13 (IntAct/BioGRID) [PMID 17531812, 30804502]; H4C14 (IntAct/BioGRID) [PMID 17531812, 30804502].
LIN54 interacts with H4C15 (IntAct/BioGRID) [PMID 17531812, 30804502]; H4C16 (IntAct/BioGRID) [PMID 17531812, 30804502]; H4C2 (IntAct/BioGRID) [PMID 17531812, 30804502]; H4C3 (IntAct/BioGRID) [PMID 17531812, 30804502]; H4C4 (IntAct/BioGRID) [PMID 17531812, 30804502]; H4C5 (IntAct/BioGRID) [PMID 17531812, 30804502]; H4C6 (IntAct/BioGRID) [PMID 17531812, 30804502]; H4C8 (IntAct/BioGRID) [PMID 17531812, 30804502]; H4C9 (IntAct/BioGRID) [PMID 17531812, 30804502]; HDAC3 (IntAct) [PMID 17531812]; HNF1B (IntAct/BioGRID) [PMID 35140242]; HNF4A (IntAct/BioGRID) [PMID 35140242]; HNRNPA2B1 (IntAct) [PMID 17531812]; HSBP1 (IntAct) [PMID 17531812]; HSPA1A (BioGRID) [PMID 32687490]; HSPA1B (BioGRID) [PMID 32687490]; HSPA7 (BioGRID) [PMID 32687490]; IKZF5 (IntAct/BioGRID) [PMID 28514442, 33961781]; KLF12 (IntAct/BioGRID) [PMID 35140242]; KLF15 (IntAct/BioGRID) [PMID 35140242]; KLF16 (IntAct/BioGRID) [PMID 35140242]; KLF3 (IntAct/BioGRID) [PMID 35140242]; KLF8 (IntAct/BioGRID) [PMID 35140242]; L3MBTL2 (IntAct/BioGRID) [PMID 27705803, 28514442, 33961781]; LHX2 (IntAct/BioGRID) [PMID 35140242].
LIN54 interacts with LIN37 (IntAct/BioGRID) [PMID 17531812, 17671431, 26186194, 28514442, 33961781]; LIN52 (IntAct/BioGRID) [PMID 17531812, 17671431, 33961781]; LIN9 (IntAct/BioGRID) [PMID 17531812, 17671431, 28514442, 33961781]; MAD2L1 (BioGRID) [PMID 33961781]; MYBL1 (IntAct/BioGRID) [PMID 17531812, 28514442, 33961781]; MYBL2 (IntAct/BioGRID) [PMID 17531812, 17671431, 19725879, 25368258]; MYC (IntAct/BioGRID) [PMID 30415952, 35140242]; NCOR1 (IntAct) [PMID 17531812]; NFIX (IntAct/BioGRID) [PMID 35140242]; NFYC (IntAct/BioGRID) [PMID 32296183, 35140242]; NPM1 (IntAct) [PMID 17531812]; NR2C2 (BioGRID) [PMID 30463901]; NSFL1C (IntAct) [PMID 17531812]; NUP43 (BioGRID) [PMID 26912792]; OST4 (BioGRID) [PMID 35271311]; PARK7 (IntAct) [PMID 17531812]; PAX6 (IntAct/BioGRID) [PMID 35140242]; PDAP1 (IntAct) [PMID 17531812]; PML (BioGRID) [PMID 34795231]; POLR1E (BioGRID) [PMID 34079125]; POLR1G (BioGRID) [PMID 34079125]; PRDX5 (IntAct) [PMID 17531812]; PRKN (BioGRID) [PMID 35256949]; PRPS2 (BioGRID) [PMID 33961781]; PSMC3 (IntAct/BioGRID) [PMID 26186194, 28514442, 33961781].
LIN54 interacts with RB1 (BIND/BioGRID) [PMID 15479636]; RBBP4 (IntAct/BioGRID) [PMID 17531812, 17671431, 27705803, 33961781, 35271311]; RBL1 (BioGRID) [PMID 17671431]; RBL2 (IntAct/BioGRID) [PMID 17531812, 17671431, 19725879]; RPLP2 (IntAct) [PMID 17531812]; RPN2 (IntAct/BioGRID) [PMID 28514442, 33961781]; SF3A2 (IntAct/BioGRID) [PMID 32296183]; SLC31A1 (BioGRID) [PMID 33961781]; SLC4A2 (IntAct) [PMID 17531812]; SOX2 (IntAct/BioGRID) [PMID 28794006, 35140242]; SOX5 (IntAct/BioGRID) [PMID 35140242]; SP3 (IntAct/BioGRID) [PMID 32296183]; SP7 (IntAct/BioGRID) [PMID 35140242]; SPINT2 (IntAct/BioGRID) [PMID 26186194, 28514442, 33961781]; SRP9 (IntAct) [PMID 17531812]; TBL1XR1 (IntAct) [PMID 17531812]; TCTE1 (IntAct) [PMID 26638075]; TERF2IP (BioGRID) [PMID 34079125]; TFDP1 (IntAct/BioGRID) [PMID 17531812]; TFDP2 (IntAct/BioGRID) [PMID 17531812, 33961781]; TIPARP (BioGRID) [PMID 35439318]; TLX1 (IntAct/BioGRID) [PMID 35140242]; TNF (IntAct) [PMID 20195357]; TUSC3 (IntAct/BioGRID) [PMID 28514442, 33961781]; YY1 (IntAct/BioGRID) [PMID 35140242].
LIN54 interacts with ZMYM2 (BioGRID) [PMID 32891193]; ZNF143 (IntAct/BioGRID) [PMID 32296183]; ZNF76 (IntAct/BioGRID) [PMID 32296183].
LIN54 is in a complex with E2F4 (IntAct/CORUM) [PMID 14681455, 17671431, 23842645, 35082292]; E2F5 (IntAct) [PMID 14681455, 23842645, 35082292]; FOXM1 (IntAct) [PMID 14681455, 22391450, 30224471, 32559189, 35082292]; LIN37 (IntAct/CORUM) [PMID 14681455, 17671431, 22391450, 23842645, 30224471, 32559189 and 1 more]; LIN52 (IntAct/CORUM) [PMID 14681455, 17671431, 22391450, 23842645, 30224471, 32559189 and 1 more]; LIN9 (IntAct/CORUM) [PMID 14681455, 17671431, 22391450, 23842645, 30224471, 32559189 and 1 more]; MYBL2 (IntAct/CORUM) [PMID 14681455, 17671431, 22391450, 30224471, 32559189, 35082292]; RBBP4 (IntAct/CORUM) [PMID 14681455, 17671431, 22391450, 23842645, 30224471, 32559189 and 1 more]; RBL1 (IntAct/CORUM) [PMID 14681455, 17671431, 23842645, 35082292]; RBL2 (IntAct/CORUM) [PMID 14681455, 17671431, 23842645, 35082292]; TFDP1 (IntAct) [PMID 14681455, 23842645, 35082292]; TFDP2 (IntAct) [PMID 14681455, 23842645, 35082292].